# single-stranded RNA binding

Organism: Arabidopsis thaliana
Source: Gene Ontology annotations
Aspect: molecular function
Evidence codes: IBA biological aspect of ancestor; IDA direct assay; IEA electronic annotation; ISS sequence or structural similarity; TAS traceable author statement

Binding to single-stranded RNA.

Genes annotated directly (28):
- AT1G54440 (Polynucleotidyl transferase, ribonuclease H fold protein with HRDC domain-containing protein): enables, IDA PMID:24726328; IBA
- AT2G32415 (Polynucleotidyl transferase, ribonuclease H fold protein with HRDC domain-containing protein): enables, IBA
- AT3G46210 (Ribosomal protein S5 domain 2-like superfamily protein): enables, IEA
- AT3G46870 (Pentatricopeptide repeat (PPR) superfamily protein): enables, IDA PMID:24047899
- AT4G10970 (ribosome maturation factor): enables, IDA PMID:30700540
- AT4G23910 (uncharacterized protein): enables, IDA PMID:30700540
- AT5G20220 (zinc knuckle (CCHC-type) family protein): enables, IBA
- AT5G27860 (uncharacterized protein): enables, IDA PMID:37658678
- AT5G35910 (Polynucleotidyl transferase, ribonuclease H fold protein with HRDC domain-containing protein): enables, IBA
- AT5G42310 (Pentatricopeptide repeat (PPR-like) superfamily protein): enables, IDA PMID:28261232
- ATCTH (Zinc finger C-x8-C-x5-C-x3-H type family protein): enables, IDA PMID:24635033
- BTR1L (binding to TOMV RNA 1L (long form)): enables, IDA PMID:18762309
- CCR1: enables, IDA PMID:31812689; IEA
- CLF (SET domain-containing protein): enables, IDA PMID:21127216
- EMB3123 (PPR containing protein): enables, ISS
- GR-RBP2 (glycine-rich RNA-binding protein 2): enables, IDA PMID:31812689; IEA
- GRP4 (glycine-rich RNA-binding protein 4): enables, IDA PMID:31812689; IEA
- GRP7 (cold, circadian rhythm, and rna binding 2): enables, IDA PMID:31812689; IEA
- HCF107 (high chlorophyll fluorescent 107): enables, IDA PMID:22451905; IBA
- pde191 (Mitochondrial transcription termination factor family protein): enables, IDA PMID:26152711
- PUM5 (pumilio 5): enables, IDA PMID:23269841; IDA PMID:24666827
- RBP1 (RNA-binding protein 1): enables, IDA PMID:10805591
- RDR2 (RNA-dependent RNA polymerase 2): enables, IDA PMID:34903670
- ROS3 (RNA-binding (RRM/RBD/RNP motifs) family protein): enables, IDA PMID:18815596
- SMP1: enables, TAS PMID:15937226
- SMP2 (Pre-mRNA splicing Prp18-interacting factor): enables, TAS PMID:15937226
- SWN (SET domain-containing protein): enables, IDA PMID:21127216
- UAP56a (DEAD/DEAH box RNA helicase family protein): enables, IDA PMID:23555998

Further genes annotated to more specific terms (47):
RBP45A, AT5G19350, AT5G08690, RBP47A, ATRBP45C, AT3G12640, PAB1, ATU2AF65A, PAB5, AT2G33435, CP29, PSBO1, PAB4, AT2G24350, PAB8, PAB3, CSP41A, PAB6, RFNR2, ATB' GAMMA, RBP45B, CP31B, RBP47B, RBP47C', PSBO2,
RBP47C, PABN1, AT1G71280, FNR1, RBP31, RPL4, LOI1, AT2G07698, AT5G10350, SHM1, AT5G65260, FNR2, HPR, PSBP-1, PAB7, AT1G60900, PAB2, RFNR1, AT2G37220, GLCAK, AT1G16800, AT5G03480

Identifier: GO:0003727
Synonyms: ssRNA binding
Parent terms: is a RNA binding
Child terms with annotated genes: poly-pyrimidine tract binding (24); poly-purine tract binding (23)
